# f13a1

Organism: Homo sapiens
Source: Harmonizome dataset GeneRIF Biological Term Annotations
Set type: biological term
Association: gene-biological term associations from literature-supported statements describing functions of genes
Measurement: association by literature curation

coagulation factor XIII, A1 polypeptide. This gene encodes the coagulation factor XIII A subunit. Coagulation factor XIII is the last zymogen to become activated in the blood coagulation cascade. Plasma factor XIII is a heterotetramer composed of 2 A subunits and 2 B subunits. The A subunits have catalytic function, and the B subunits do not have enzymatic activity and may serve as plasma carrier molecules. Platelet factor XIII is comprised only of 2 A subunits, which are identical to those of plasma origin. Upon cleavage of the activation peptide by thrombin and in the presence of calcium ion, the plasma factor XIII dissociates its B subunits and yields the same active enzyme, factor XIIIa, as platelet factor XIII. This enzyme acts as a transglutaminase to catalyze the formation of gamma-glutamyl-epsilon-lysine crosslinking between fibrin molecules, thus stabilizing the fibrin clot. It also crosslinks alpha-2-plasmin inhibitor, or fibronectin, to the alpha chains of fibrin. Factor XIII deficiency is classified into two categories: type I deficiency, characterized by the lack of both the A and B subunits; and type II deficiency, characterized by the lack of the A subunit alone. These defects can result in a lifelong bleeding tendency, defective wound healing, and habitual abortion. [provided by RefSeq, Jul 2008] (NCBI Entrez Gene Database, 2162)

Genes (3):
- F13A1 (coagulation factor XIII A chain)
- FADS2 (fatty acid desaturase 2)
- NAGA (alpha-N-acetylgalactosaminidase)
